metallodipeptidase activity
Xenopus tropicalis, Gene Ontology annotations

Catalysis of the hydrolysis of a dipeptide by a mechanism in which water acts as a nucleophile, one or two metal ions hold the water molecule in place, and charged amino acid side chains are ligands for the metal ions.

Identifier: GO:0070573
Synonyms: metallo-exo-dipeptidase activity; metalloexodipeptidase activity
Parent terms: is a metalloexopeptidase activity; is a dipeptidase activity
Aspect: molecular function
Evidence codes: IBA biological aspect of ancestor; IEA electronic annotation

Genes annotated directly (1):
- cpq (carboxypeptidase Q): enables, IEA; IBA

Genes annotated directly: enables, IEA (5):
cndp1, cndp2, darmin, dpep1, dpep2
